Organism: Homo sapiens
Source: Harmonizome dataset GeneRIF Biological Term Annotations
Set type: biological term
Association: gene-biological term associations from literature-supported statements describing functions of genes
Measurement: association by literature curation

Genes (13):
ARMS2 CFH APOE PDHX GATA3 TNF EDN1 CST3 IL11 TBX21 CDKN2A ADIPOQ LEP

Set: rose
